Organism: Homo sapiens
Source: KEA3, STRING.bind library
Content: physical partners from STRING

Interacting proteins (40):
- ACTN1 (actinin alpha 1)
- ACTN2 (actinin alpha 2)
- ACTN3 (actinin alpha 3)
- ACTN4 (actinin alpha 4)
- CALM1 (calmodulin 1)
- CALM2 (calmodulin 2)
- CALM3 (calmodulin 3)
- CAMK2B (calcium/calmodulin dependent protein kinase II beta)
- CTTN (cortactin)
- LASP1 (LIM and SH3 protein 1)
- MYD88 (MYD88 innate immune signal transduction adaptor)
- MYH1 (myosin heavy chain 1)
- MYH10 (myosin heavy chain 10)
- MYH11 (myosin heavy chain 11)
- MYH3 (myosin heavy chain 3)
- MYH4 (myosin heavy chain 4)
- MYH6 (myosin heavy chain 6)
- MYH7 (myosin heavy chain 7)
- MYH7B (myosin heavy chain 7B)
- MYH8 (myosin heavy chain 8)
- MYH9 (myosin heavy chain 9)
- MYL1 (myosin light chain 1)
- MYL10 (myosin light chain 10)
- MYL12A (myosin light chain 12A)
- MYL12B (myosin light chain 12B)
- MYL2 (myosin light chain 2)
- MYL3 (myosin light chain 3)
- MYL4 (myosin light chain 4)
- MYL6 (myosin light chain 6)
- MYL6B (myosin light chain 6B)
- MYL9 (myosin light chain 9)
- MYLK4 (myosin light chain kinase family member 4)
- NAA10 (N-alpha-acetyltransferase 10, NatA catalytic subunit)
- SRC (SRC proto-oncogene, non-receptor tyrosine kinase)
- TNNC1 (troponin C1, slow skeletal and cardiac type)
- TNNC2 (troponin C2, fast skeletal type)
- TNNI1 (troponin I1, slow skeletal type)
- TNNI3 (troponin I3, cardiac type)
- TNNT2 (troponin T2, cardiac type)
- TNNT3 (troponin T3, fast skeletal type)

Kinase: MYLK (myosin light chain kinase)
